# protein depropionylation

Organism: Rattus norvegicus
Source: Gene Ontology annotations
Aspect: biological process
Evidence codes: ISS sequence or structural similarity

The removal of a propionyl group from a residue in a peptide or protein.

Genes annotated directly (2):
- Sirt1 (sirtuin 1): involved in, ISS
- Sirt7 (sirtuin 7): involved in, ISS

Identifier: GO:0106230
Parent terms: is a protein deacylation
